gamma-aminobutyric acid biosynthetic process (GO:0009449)
Mus musculus, miEAA, GO Annotations indirect mature

microRNAs (29):
- mmu-let-7b-5p
- mmu-miR-105
- mmu-miR-129-1-3p
- mmu-miR-129-2-3p
- mmu-miR-129-5p
- mmu-miR-150-5p
- mmu-miR-1896
- mmu-miR-1949
- mmu-miR-291a-3p
- mmu-miR-294-3p
- mmu-miR-295-3p
- mmu-miR-302a-3p
- mmu-miR-302b-3p
- mmu-miR-302d-3p
- mmu-miR-3064-5p
- mmu-miR-3085-3p
- mmu-miR-3087-3p
- mmu-miR-30e-5p
- mmu-miR-3110-5p
- mmu-miR-337-5p
- mmu-miR-340-5p
- mmu-miR-342-3p
- mmu-miR-3470a
- mmu-miR-34b-5p
- mmu-miR-362-5p
- mmu-miR-377-3p
- mmu-miR-5125
- mmu-miR-5127
- mmu-miR-547-3p
